# retrograde transport, endosome to Golgi

Organism: Candidozyma auris
Source: Gene Ontology annotations
Aspect: biological process
Evidence codes: IEA electronic annotation

The directed movement of membrane-bounded vesicles from endosomes back to the trans-Golgi network where they are recycled for further rounds of transport.

Genes annotated directly: acts upstream of or within, IEA (7):
B9J08_000314 B9J08_003649 B9J08_001089 CJI97_003264 B9J08_002371 B9J08_005282 B9J08_003093

Identifier: GO:0042147
Synonyms: retrograde (endosome to Golgi) transport
Parent terms: is a endosomal transport; is a cytosolic transport
